AZI2
Homo sapiens, miEAA, miRTarBase mature

microRNAs (16):
hsa-miR-28-3p, hsa-miR-578, hsa-miR-579-3p, hsa-miR-205-3p, hsa-miR-3117-3p, hsa-miR-153-5p, hsa-miR-4759, hsa-miR-3169, hsa-miR-5696, hsa-miR-8083, hsa-miR-664b-3p, hsa-miR-375-3p, hsa-miR-1278, hsa-miR-138-2-3p, hsa-miR-1250-3p, hsa-miR-4446-5p
